Relations of Homo sapiens MTUS2 in curated interaction databases, through Pathway Commons

MTUS2 interacts with ABHD15 (IntAct/BioGRID) [PMID 32296183]; ACSM1 (IntAct/BioGRID) [PMID 32296183]; AEN (IntAct/BioGRID) [PMID 25416956]; AFDN (IntAct/BioGRID) [PMID 28514442]; AFF4 (IntAct/BioGRID) [PMID 25416956]; AHCY (IntAct) [PMID 28877994]; AIRIM (IntAct/BioGRID) [PMID 25416956]; AKT1 (BioGRID) [PMID 26871637]; ANKRD11 (IntAct/BioGRID) [PMID 32296183]; ANKS1A (BioGRID) [PMID 32296183]; AP1B1 (IntAct/BioGRID) [PMID 28514442]; AQP1 (IntAct/BioGRID) [PMID 25416956, 32296183]; ARL4A (IntAct/BioGRID) [PMID 32296183]; ARNT2 (IntAct/BioGRID) [PMID 24722188]; ATOSB (IntAct) [PMID 31515488]; ATP11C (IntAct/BioGRID) [PMID 28514442, 33961781]; ATP5PO (IntAct) [PMID 30886144]; ATP6AP1 (BioGRID) [PMID 33961781]; ATP6AP2 (BioGRID) [PMID 33961781]; ATP6V0A1 (IntAct/BioGRID) [PMID 28514442, 33961781]; ATP6V0A2 (IntAct/BioGRID) [PMID 28514442, 33961781]; ATP6V0C (IntAct/BioGRID) [PMID 28514442, 33961781]; ATP6V0D2 (BioGRID) [PMID 33961781]; AXIN1 (IntAct/BioGRID) [PMID 26871637]; BANF2 (IntAct/BioGRID) [PMID 32296183].
MTUS2 interacts with BARD1 (IntAct/BioGRID) [PMID 32296183]; BCL6 (IntAct/BioGRID) [PMID 27107012]; BEX2 (IntAct/BioGRID) [PMID 30886144, 32296183]; BMP7 (IntAct/BioGRID) [PMID 21516116, 25416956, 31515488]; BYSL (IntAct/BioGRID) [PMID 25416956, 32296183]; C19orf44 (IntAct/BioGRID) [PMID 32296183]; C1orf216 (IntAct/BioGRID) [PMID 16189514, 21516116, 25416956, 32296183]; C1orf35 (IntAct/BioGRID) [PMID 32296183]; C21orf58 (IntAct/BioGRID) [PMID 25416956, 31515488, 32296183]; C2CD6 (IntAct/BioGRID) [PMID 25416956]; C8orf34 (BioGRID) [PMID 25416956, 32296183]; CACNB3 (IntAct/BioGRID) [PMID 32296183]; CAST (IntAct/BioGRID) [PMID 28514442, 33961781]; CATIP (IntAct/BioGRID) [PMID 25416956]; CATSPER1 (IntAct/BioGRID) [PMID 25416956, 31515488]; CBX8 (IntAct/BioGRID) [PMID 25416956, 32296183]; CCAR1 (IntAct/BioGRID) [PMID 32296183]; CCDC115 (BioGRID) [PMID 33961781]; CCDC116 (IntAct/BioGRID) [PMID 21516116, 25416956, 32296183]; CCDC120 (IntAct/BioGRID) [PMID 32296183]; CCDC146 (IntAct/BioGRID) [PMID 25416956, 32296183]; CCDC17 (IntAct/BioGRID) [PMID 25416956]; CCDC185 (IntAct/BioGRID) [PMID 32296183]; CCDC187 (BioGRID) [PMID 32296183]; CCDC198 (IntAct/BioGRID) [PMID 25416956, 32296183].
MTUS2 interacts with CCDC6 (IntAct/BioGRID) [PMID 28514442, 32296183, 33961781]; CCDC60 (IntAct/BioGRID) [PMID 25416956, 31515488]; CCDC74A (IntAct) [PMID 31515488]; CCHCR1 (IntAct/BioGRID) [PMID 25416956, 29892012, 32296183]; CCP110 (IntAct/BioGRID) [PMID 28514442, 33961781]; CD109 (IntAct/BioGRID) [PMID 28514442]; CDC20B (IntAct/BioGRID) [PMID 25416956]; CDC5L (IntAct/BioGRID) [PMID 32296183]; CDC7 (IntAct/BioGRID) [PMID 32296183]; CDC73 (IntAct/BioGRID) [PMID 25416956, 25910212, 32296183]; CDK18 (IntAct/BioGRID) [PMID 25416956, 32296183]; CDK5R1 (IntAct/BioGRID) [PMID 21516116, 25416956, 31515488]; CDKL3 (IntAct/BioGRID) [PMID 25416956, 31515488, 32296183]; CDKN1A (IntAct/BioGRID) [PMID 32296183]; CDKN1B (IntAct/BioGRID) [PMID 32296183]; CEP57L1 (IntAct/BioGRID) [PMID 25416956]; CEP95 (IntAct/BioGRID) [PMID 25416956, 31515488, 32296183]; CERK (IntAct/BioGRID) [PMID 25416956]; CHIC2 (IntAct/BioGRID) [PMID 32296183]; CNNM3 (IntAct/BioGRID) [PMID 32296183]; COG2 (IntAct/BioGRID) [PMID 25416956, 31515488, 32296183]; CREB5 (IntAct/BioGRID) [PMID 25416956]; CRY2 (IntAct/BioGRID) [PMID 25416956, 32296183]; CSF1 (IntAct/BioGRID) [PMID 32296183]; CTSZ (IntAct/BioGRID) [PMID 25416956, 31515488].
MTUS2 interacts with CTTN (IntAct) [PMID 28877994]; CWF19L2 (IntAct/BioGRID) [PMID 25416956, 32296183]; CXCL11 (IntAct/BioGRID) [PMID 25416956]; CXCL16 (BioGRID) [PMID 25416956]; CYSLTR2 (IntAct/BioGRID) [PMID 32296183]; DCAF10 (IntAct/BioGRID) [PMID 28514442, 33961781]; DCDC2B (IntAct/BioGRID) [PMID 25416956]; DCTN4 (IntAct/BioGRID) [PMID 21516116, 25416956]; DCX (IntAct/BioGRID) [PMID 30886144, 32296183]; DDX46 (IntAct/BioGRID) [PMID 28514442]; DDX6 (IntAct/BioGRID) [PMID 30886144, 32296183]; DHRS1 (IntAct/BioGRID) [PMID 32296183]; DLGAP4 (IntAct/BioGRID) [PMID 32296183]; DLGAP5 (IntAct/BioGRID) [PMID 25416956]; DMRT3 (IntAct/BioGRID) [PMID 25416956, 32296183]; DOCK2 (IntAct/BioGRID) [PMID 25416956, 32296183]; DOHH (BioGRID) [PMID 33961781]; DSCR9 (IntAct) [PMID 35914814]; DTNB (IntAct/BioGRID) [PMID 25416956, 32296183]; EHHADH (IntAct/BioGRID) [PMID 30886144, 32296183]; EIF3D (IntAct/BioGRID) [PMID 32296183]; EIF5B (IntAct/BioGRID) [PMID 28514442]; ENKD1 (IntAct/BioGRID) [PMID 30886144, 32296183]; ENPP7 (IntAct/BioGRID) [PMID 32296183]; EXOC8 (IntAct/BioGRID) [PMID 32296183].
MTUS2 interacts with FAM107A (IntAct/BioGRID) [PMID 30886144, 32296183]; FAM110A (IntAct/BioGRID) [PMID 21516116, 30886144, 32296183]; FAM124B (IntAct/BioGRID) [PMID 30886144, 32296183]; FAM13C (IntAct/BioGRID) [PMID 25416956]; FAM161A (IntAct/BioGRID) [PMID 25416956, 27107012, 32296183]; FAM161B (IntAct/BioGRID) [PMID 32296183]; FAM74A4 (IntAct/BioGRID) [PMID 25416956]; FAM74A6 (IntAct) [PMID 25416956]; FAM90A1 (IntAct/BioGRID) [PMID 25416956, 32296183]; FARS2 (IntAct) [PMID 30886144]; FASTKD5 (IntAct/BioGRID) [PMID 29892012]; FBXL18 (IntAct/BioGRID) [PMID 25416956]; FBXO34 (IntAct/BioGRID) [PMID 25416956, 31515488, 32296183]; FBXW5 (IntAct/BioGRID) [PMID 32296183]; FCHSD2 (IntAct/BioGRID) [PMID 21516116, 25416956, 31515488]; FHL3 (IntAct/BioGRID) [PMID 21516116]; FLACC1 (IntAct) [PMID 31515488]; FLYWCH1 (IntAct/BioGRID) [PMID 32296183]; FNDC11 (IntAct/BioGRID) [PMID 25416956]; FRA10AC1 (IntAct/BioGRID) [PMID 28514442, 33961781]; FXR1 (IntAct/BioGRID) [PMID 21653829]; FYN (IntAct/BioGRID) [PMID 28514442]; GADD45GIP1 (IntAct/BioGRID) [PMID 32296183]; GAL3ST2 (IntAct/BioGRID) [PMID 25416956]; GARIN5B (BioGRID) [PMID 25416956].
MTUS2 interacts with GAS2L2 (IntAct/BioGRID) [PMID 32296183]; GEM (IntAct/BioGRID) [PMID 30886144, 31515488, 32296183]; GGN (IntAct/BioGRID) [PMID 32296183]; GNL3L (IntAct/BioGRID) [PMID 32296183]; GOLGA2P11 (BioGRID) [PMID 25416956]; GPKOW (IntAct/BioGRID) [PMID 32296183]; GRAP2 (IntAct/BioGRID) [PMID 27107012]; GSTP1 (IntAct/BioGRID) [PMID 32296183]; GTF2I (IntAct/BioGRID) [PMID 24722188]; GTPBP10 (IntAct/BioGRID) [PMID 21516116, 25416956, 31515488]; HAPLN2 (IntAct/BioGRID) [PMID 32296183]; HAUS1 (IntAct/BioGRID) [PMID 25416956]; HBZ (IntAct/BioGRID) [PMID 32296183]; HCK (IntAct/BioGRID) [PMID 25416956, 32296183]; HDAC4 (IntAct/BioGRID) [PMID 25416956, 32296183]; HDDC2 (BioGRID) [PMID 33961781]; HOXB5 (IntAct/BioGRID) [PMID 32296183]; HOXB9 (IntAct/BioGRID) [PMID 32296183]; HSF2 (IntAct/BioGRID) [PMID 25416956, 31515488, 32296183]; ICAM4 (IntAct/BioGRID) [PMID 32296183]; IL16 (IntAct/BioGRID) [PMID 32296183]; INO80B (IntAct/BioGRID) [PMID 32296183]; IQCE (IntAct/BioGRID) [PMID 24722188]; ITGB4 (IntAct/BioGRID) [PMID 32296183]; ITGB5 (IntAct/BioGRID) [PMID 25416956, 32296183].
MTUS2 interacts with ITSN1 (BioGRID) [PMID 22558309]; JMY (IntAct/BioGRID) [PMID 32296183]; JOSD1 (IntAct/BioGRID) [PMID 32296183]; JRK (IntAct/BioGRID) [PMID 32296183]; KANK2 (IntAct/BioGRID) [PMID 32296183]; KAT5 (IntAct/BioGRID) [PMID 17704809, 25416956, 31515488, 32296183]; KIF1A (IntAct/BioGRID) [PMID 24722188]; KIF2C (IntAct/BioGRID) [PMID 19543227, 23595990]; KIFC3 (IntAct/BioGRID) [PMID 30886144, 32296183]; KRT6A (BioGRID) [PMID 26871637]; KRT75 (IntAct/BioGRID) [PMID 32296183]; KRT76 (IntAct/BioGRID) [PMID 32296183]; LENG1 (IntAct/BioGRID) [PMID 25416956, 32296183]; LIMS2 (IntAct/BioGRID) [PMID 25416956]; LINC00636 (BioGRID) [PMID 25416956]; LMO2 (IntAct/BioGRID) [PMID 25416956]; LMO3 (IntAct/BioGRID) [PMID 32296183]; LMO4 (IntAct/BioGRID) [PMID 30886144, 32296183]; LNX1 (IntAct/BioGRID) [PMID 25416956, 29892012, 32296183]; LRR1 (IntAct/BioGRID) [PMID 25416956]; LYSMD1 (IntAct/BioGRID) [PMID 25416956]; MACF1 (IntAct/BioGRID) [PMID 28514442]; MAGEA8 (IntAct/BioGRID) [PMID 25416956]; MAPRE1 (IntAct/BioGRID) [PMID 19543227, 23001180, 23595990]; MARK4 (IntAct/BioGRID) [PMID 25416956].
MTUS2 interacts with MBD3 (IntAct/BioGRID) [PMID 32296183]; METTL17 (IntAct/BioGRID) [PMID 32296183]; MFAP1 (IntAct/BioGRID) [PMID 25416956]; MOS (IntAct/BioGRID) [PMID 30886144, 32296183]; MRPL11 (IntAct/BioGRID) [PMID 27107012, 32296183]; MTDH (IntAct/BioGRID) [PMID 28514442]; MTMR6 (IntAct/BioGRID) [PMID 25416956]; MTUS1 (IntAct/BioGRID) [PMID 28514442, 33961781]; MYADM (IntAct/BioGRID) [PMID 28514442, 33961781]; MYO15B (BioGRID) [PMID 32296183]; MYOM1 (IntAct/BioGRID) [PMID 32296183]; MYPOP (IntAct/BioGRID) [PMID 32296183]; NAPA (IntAct) [PMID 28877994]; NAPG (IntAct) [PMID 28877994]; NDEL1 (IntAct/BioGRID) [PMID 25416956]; NDOR1 (IntAct/BioGRID) [PMID 25416956, 31515488, 32296183]; NEFL (BioGRID) [PMID 26871637]; NELFE (IntAct/BioGRID) [PMID 25416956]; NHSL2 (IntAct/BioGRID) [PMID 32296183]; NTAQ1 (IntAct/BioGRID) [PMID 25416956, 27107012, 32296183]; NUBPL (IntAct/BioGRID) [PMID 24722188]; NUDT10 (IntAct/BioGRID) [PMID 25416956]; NXF1 (IntAct/BioGRID) [PMID 32296183]; ODAD3 (IntAct/BioGRID) [PMID 32296183]; ODF1 (IntAct/BioGRID) [PMID 25416956, 31515488].
MTUS2 interacts with PACSIN3 (BioGRID) [PMID 33961781]; PAG1 (IntAct/BioGRID) [PMID 28514442]; PAK4 (IntAct/BioGRID) [PMID 28514442]; PCDHB14 (IntAct/BioGRID) [PMID 32296183]; PDE4DIP (IntAct/BioGRID) [PMID 25416956]; PDZD4 (IntAct/BioGRID) [PMID 32296183]; PHGDH (IntAct) [PMID 28877994]; PIBF1 (BioGRID) [PMID 32296183]; PIN1 (IntAct/BioGRID) [PMID 25416956, 32296183]; PKN1 (IntAct/BioGRID) [PMID 32296183]; PKN3 (IntAct/BioGRID) [PMID 32296183]; PKP2 (IntAct/BioGRID) [PMID 25416956, 25910212, 31515488, 32296183]; PLEKHA7 (IntAct) [PMID 28877994]; PLEKHN1 (IntAct/BioGRID) [PMID 32296183]; PLK4 (IntAct/BioGRID) [PMID 16189514]; PLPP2 (BioGRID) [PMID 33961781]; PLSCR4 (IntAct/BioGRID) [PMID 21516116, 25416956, 31515488]; POLDIP2 (IntAct/BioGRID) [PMID 25416956]; POLDIP3 (BioGRID) [PMID 25416956, 32296183]; PPHLN1 (IntAct/BioGRID) [PMID 25416956]; PPP1R18 (IntAct/BioGRID) [PMID 25416956, 32296183]; PRKAA1 (IntAct/BioGRID) [PMID 25416956]; PRKAA2 (IntAct/BioGRID) [PMID 30886144, 32296183]; PRPF18 (IntAct/BioGRID) [PMID 32296183]; PRPF31 (IntAct/BioGRID) [PMID 25416956, 25910212, 32296183].
MTUS2 interacts with PRR35 (IntAct/BioGRID) [PMID 32296183]; PSMA1 (IntAct/BioGRID) [PMID 19060904, 21516116, 25416956, 32296183]; PSMB1 (IntAct/BioGRID) [PMID 32296183]; PTCD1 (IntAct/BioGRID) [PMID 32296183]; PTK7 (IntAct/BioGRID) [PMID 32296183]; PTPMT1 (IntAct/BioGRID) [PMID 25416956]; RAB3IL1 (IntAct/BioGRID) [PMID 25416956, 31515488, 32296183]; RABL6 (IntAct/BioGRID) [PMID 28514442]; RALY (IntAct/BioGRID) [PMID 32296183]; RANBP3L (IntAct/BioGRID) [PMID 32296183]; RAP1B (IntAct/BioGRID) [PMID 32296183]; RASAL3 (IntAct/BioGRID) [PMID 32296183]; RASD1 (IntAct/BioGRID) [PMID 32296183]; RBM41 (IntAct/BioGRID) [PMID 30886144, 32296183]; RCOR3 (IntAct/BioGRID) [PMID 30886144, 32296183]; RGS2 (IntAct/BioGRID) [PMID 25416956, 25910212]; RHOA (BioGRID) [PMID 33961781]; RHPN1 (IntAct/BioGRID) [PMID 25416956, 31515488]; RIBC2 (IntAct/BioGRID) [PMID 16189514]; RNF6 (BioGRID) [PMID 26871637]; ROBO3 (BioGRID) [PMID 25416956]; RPA1 (IntAct/BioGRID) [PMID 25416956, 32296183]; RPL9 (IntAct/BioGRID) [PMID 25416956]; RPL9P7 (IntAct/BioGRID) [PMID 25416956]; RPL9P8 (IntAct/BioGRID) [PMID 25416956].
MTUS2 interacts with RPN1 (IntAct) [PMID 28877994]; RPRD1B (IntAct) [PMID 28877994]; RPS19BP1 (IntAct/BioGRID) [PMID 32296183]; RPSA (IntAct) [PMID 28877994]; RRBP1 (IntAct) [PMID 28877994]; RSPRY1 (IntAct) [PMID 28877994]; RTP5 (IntAct/BioGRID) [PMID 25416956, 32296183]; SAFB (IntAct) [PMID 28877994]; SAMD4A (IntAct/BioGRID) [PMID 32296183]; SCAF8 (IntAct/BioGRID) [PMID 28514442, 33961781]; SCEL (IntAct/BioGRID) [PMID 25416956]; SCNM1 (IntAct/BioGRID) [PMID 27107012, 30886144, 32296183]; SDC4 (IntAct) [PMID 28877994]; SDCBP (IntAct/BioGRID) [PMID 25416956, 32296183]; SEC13 (IntAct) [PMID 28877994]; SEC23A (IntAct) [PMID 28877994]; SEC23B (IntAct) [PMID 28877994]; SEC24C (IntAct) [PMID 28877994]; SEH1L (IntAct) [PMID 28877994]; SELENOM (IntAct/BioGRID) [PMID 25416956]; SEMA7A (IntAct) [PMID 28877994]; SEPHS1 (IntAct) [PMID 28877994]; SEPTIN2 (IntAct) [PMID 28877994]; SEPTIN7 (IntAct) [PMID 28877994]; SERPINH1 (IntAct) [PMID 28877994].
MTUS2 interacts with SET (IntAct) [PMID 28877994]; SETD1A (IntAct) [PMID 28877994]; SETD5 (IntAct/BioGRID) [PMID 25416956, 29892012]; SF1 (IntAct) [PMID 28877994]; SFPQ (IntAct) [PMID 28877994]; SGF29 (IntAct) [PMID 28877994]; SGTA (IntAct) [PMID 28877994]; SH2D4A (IntAct/BioGRID) [PMID 25416956, 32296183]; SH3GL1 (IntAct) [PMID 28877994]; SH3KBP1 (IntAct) [PMID 28877994]; SH3RF2 (IntAct/BioGRID) [PMID 25416956, 31515488, 32296183]; SHFL (IntAct/BioGRID) [PMID 25416956, 32296183]; SHKBP1 (IntAct) [PMID 28877994]; SIPA1L3 (IntAct) [PMID 28877994]; SLBP (IntAct) [PMID 28877994]; SLC22A5 (IntAct/BioGRID) [PMID 32296183]; SLC23A1 (IntAct/BioGRID) [PMID 25416956]; SLC25A42 (IntAct/BioGRID) [PMID 32296183]; SLC25A48 (IntAct/BioGRID) [PMID 32296183]; SLC25A6 (IntAct/BioGRID) [PMID 21516116, 25416956]; SLIRP (IntAct/BioGRID) [PMID 25416956]; SMARCD1 (IntAct/BioGRID) [PMID 32296183]; SMARCE1 (IntAct/BioGRID) [PMID 25416956, 32296183]; SMG9 (IntAct/BioGRID) [PMID 32296183]; SMN1 (IntAct) [PMID 28877994].
MTUS2 interacts with SMN2 (IntAct) [PMID 28877994]; SMTN (IntAct) [PMID 28877994]; SNAI1 (IntAct/BioGRID) [PMID 25416956, 31515488]; SNHG11 (BioGRID) [PMID 25416956]; SNRNP70 (IntAct) [PMID 28877994]; SNRPA (IntAct/BioGRID) [PMID 25416956]; SNRPB2 (IntAct/BioGRID) [PMID 25416956]; SNW1 (IntAct/BioGRID) [PMID 25416956, 28877994, 32296183]; SNX9 (IntAct) [PMID 28877994]; SORBS1 (IntAct) [PMID 28877994]; SORBS2 (IntAct) [PMID 28877994]; SPATA8 (IntAct/BioGRID) [PMID 25416956, 32296183]; SPATC1L (IntAct/BioGRID) [PMID 32296183]; SPG21 (IntAct/BioGRID) [PMID 30886144, 32296183]; SPG7 (IntAct/BioGRID) [PMID 21516116, 25416956]; SPINT1 (IntAct) [PMID 28877994]; SPTAN1 (IntAct) [PMID 28877994]; SPTBN1 (IntAct) [PMID 28877994]; SQSTM1 (IntAct) [PMID 28877994]; SRC (IntAct) [PMID 28877994]; SRM (IntAct) [PMID 31515488]; SRRM2 (IntAct) [PMID 28877994]; SRRT (IntAct) [PMID 28877994]; SSR1 (IntAct) [PMID 28877994]; STK16 (IntAct/BioGRID) [PMID 25416956].
MTUS2 interacts with STOML2 (IntAct) [PMID 28877994]; STON2 (IntAct) [PMID 28877994]; SYT6 (IntAct/BioGRID) [PMID 25416956]; TACO1 (IntAct/BioGRID) [PMID 32296183]; TAF13 (IntAct/BioGRID) [PMID 25416956, 31515488, 32296183]; TBC1D22B (IntAct/BioGRID) [PMID 30886144, 32296183]; TCEA2 (IntAct/BioGRID) [PMID 30886144, 32296183]; TCEANC (IntAct/BioGRID) [PMID 32296183]; TCHP (IntAct/BioGRID) [PMID 32296183]; TEAD4 (IntAct/BioGRID) [PMID 26871637, 30886144, 32296183]; TEPSIN (IntAct/BioGRID) [PMID 32296183]; TFG (IntAct/BioGRID) [PMID 26496610]; THAP7 (IntAct/BioGRID) [PMID 25416956, 31515488, 32296183]; TLE5 (IntAct/BioGRID) [PMID 25416956, 27107012, 32296183]; TMEM63B (IntAct/BioGRID) [PMID 28514442, 33961781]; TNFRSF10B (BioGRID) [PMID 33961781]; TNIP3 (IntAct/BioGRID) [PMID 32296183]; TNNI1 (IntAct/BioGRID) [PMID 32296183]; TP53RK (IntAct/BioGRID) [PMID 25416956, 31515488]; TRIM29 (IntAct/BioGRID) [PMID 32296183]; TRIM42 (IntAct/BioGRID) [PMID 25416956]; TROAP (IntAct) [PMID 31515488]; TSGA10IP (IntAct/BioGRID) [PMID 25416956, 31515488, 32296183]; TSHZ3 (IntAct/BioGRID) [PMID 25416956, 32296183]; TTC23 (IntAct/BioGRID) [PMID 30886144, 32296183].
MTUS2 interacts with TTLL10 (IntAct/BioGRID) [PMID 32296183]; TUBA8 (BioGRID) [PMID 32296183]; TULP2 (BioGRID) [PMID 21516116]; TXN2 (IntAct/BioGRID) [PMID 25416956, 32296183]; UBTFL1 (IntAct/BioGRID) [PMID 32296183]; ULBP2 (IntAct/BioGRID) [PMID 28514442]; USP2 (IntAct/BioGRID) [PMID 25416956, 32296183]; USP22 (IntAct/BioGRID) [PMID 32296183]; UTP11 (IntAct) [PMID 31515488]; UTP14C (IntAct/BioGRID) [PMID 32296183]; VASN (IntAct/BioGRID) [PMID 32296183]; VIRMA (BioGRID) [PMID 29507755]; WAC (IntAct/BioGRID) [PMID 25416956, 31515488]; ZBTB16 (IntAct/BioGRID) [PMID 32296183]; ZBTB24 (IntAct) [PMID 30886144]; ZBTB38 (IntAct/BioGRID) [PMID 25416956]; ZBTB47 (IntAct/BioGRID) [PMID 32296183]; ZC2HC1C (IntAct/BioGRID) [PMID 21516116, 25416956]; ZFC3H1 (IntAct/BioGRID) [PMID 25416956]; ZFHX3 (IntAct/BioGRID) [PMID 32296183]; ZFP1 (IntAct/BioGRID) [PMID 32296183]; ZFP2 (IntAct/BioGRID) [PMID 25416956]; ZFP64 (IntAct/BioGRID) [PMID 16189514]; ZFYVE21 (IntAct/BioGRID) [PMID 25416956]; ZMAT2 (IntAct/BioGRID) [PMID 25416956, 32296183].
MTUS2 interacts with ZMYND10 (IntAct/BioGRID) [PMID 32296183]; ZNF124 (IntAct/BioGRID) [PMID 32296183]; ZNF136 (IntAct/BioGRID) [PMID 21516116, 25416956, 31515488, 32296183]; ZNF17 (IntAct/BioGRID) [PMID 32296183]; ZNF20 (IntAct/BioGRID) [PMID 25416956, 32296183]; ZNF224 (IntAct/BioGRID) [PMID 25416956, 31515488]; ZNF23 (IntAct/BioGRID) [PMID 32296183]; ZNF230 (IntAct/BioGRID) [PMID 32296183]; ZNF232 (IntAct/BioGRID) [PMID 25416956, 32296183]; ZNF239 (IntAct/BioGRID) [PMID 32296183]; ZNF250 (IntAct/BioGRID) [PMID 25416956, 27107012]; ZNF266 (IntAct/BioGRID) [PMID 31515488, 32296183]; ZNF3 (IntAct/BioGRID) [PMID 25416956]; ZNF329 (IntAct/BioGRID) [PMID 25416956, 31515488, 32296183]; ZNF337 (IntAct/BioGRID) [PMID 25416956]; ZNF35 (IntAct/BioGRID) [PMID 32296183]; ZNF408 (IntAct/BioGRID) [PMID 32296183]; ZNF410 (IntAct/BioGRID) [PMID 25416956]; ZNF414 (IntAct/BioGRID) [PMID 32296183]; ZNF415 (IntAct/BioGRID) [PMID 25416956]; ZNF417 (IntAct/BioGRID) [PMID 25416956, 32296183]; ZNF426 (IntAct/BioGRID) [PMID 25416956, 31515488]; ZNF438 (IntAct/BioGRID) [PMID 32296183]; ZNF439 (IntAct/BioGRID) [PMID 21516116, 25416956, 32296183]; ZNF440 (IntAct/BioGRID) [PMID 25416956, 32296183].
MTUS2 interacts with ZNF48 (IntAct/BioGRID) [PMID 32296183]; ZNF490 (IntAct/BioGRID) [PMID 21516116, 25416956, 31515488, 32296183]; ZNF497 (IntAct/BioGRID) [PMID 32296183]; ZNF512B (IntAct/BioGRID) [PMID 32296183]; ZNF557 (IntAct/BioGRID) [PMID 21516116, 32296183]; ZNF564 (IntAct/BioGRID) [PMID 30886144, 32296183]; ZNF572 (IntAct/BioGRID) [PMID 25416956, 32296183]; ZNF580 (IntAct/BioGRID) [PMID 32296183]; ZNF581 (IntAct/BioGRID) [PMID 25416956, 31515488]; ZNF587 (IntAct/BioGRID) [PMID 25416956, 32296183]; ZNF599 (IntAct/BioGRID) [PMID 25416956, 31515488]; ZNF607 (IntAct/BioGRID) [PMID 21516116, 25416956]; ZNF613 (IntAct/BioGRID) [PMID 32296183]; ZNF624 (IntAct/BioGRID) [PMID 25416956, 25910212, 32296183]; ZNF648 (IntAct/BioGRID) [PMID 32296183]; ZNF655 (IntAct/BioGRID) [PMID 16189514]; ZNF669 (IntAct/BioGRID) [PMID 32296183]; ZNF670 (IntAct/BioGRID) [PMID 25416956]; ZNF696 (IntAct/BioGRID) [PMID 32296183]; ZNF76 (IntAct/BioGRID) [PMID 32296183]; ZNF764 (IntAct/BioGRID) [PMID 32296183]; ZNF774 (IntAct/BioGRID) [PMID 32296183]; ZNF775 (IntAct/BioGRID) [PMID 32296183]; ZNF785 (IntAct/BioGRID) [PMID 25416956, 31515488, 32296183]; ZNF792 (IntAct/BioGRID) [PMID 32296183].
MTUS2 interacts with ZNF837 (IntAct/BioGRID) [PMID 32296183]; ZNF844 (IntAct/BioGRID) [PMID 25416956]; ZSCAN12 (IntAct/BioGRID) [PMID 25416956]; ZSCAN26 (IntAct/BioGRID) [PMID 25416956, 32296183].